PMC12171002-jcav16p2578s1.pdf-101-SIX2_SIX2
Homo sapiens, Harmonizome dataset Rummagene Transcription Factor Associations 2026

Study: PMC12171002
Set type: transcription factor
Association: gene-transcription factor associations from automated text-mining of biomedical literature
Measurement: association by text-mining

Genes (49):
ABCC4 AFAP1 ANO8 BRCA2 DLG1 EGLN3 EYA3 GPSM2 GPT2 ICA1L INTS13 IRAK4 LATS2 LCA5 MAMSTR METRN MTCL2 MTMR12 MYH9 NAA16 NOP53 PHLPP1 PLCB1 PLXNB1 PNPLA4
POLH PRMT2IP RBMS2 REV3L RIGI RPL13A SLC37A1 SMTN SOX18 STK3 TBC1D4 TENM3 TIAM2 TLE1 TMC7 TP53 TRPM4 TST UGDH UPK3B WHR1 ZBTB22 ZNF69 ZSCAN1
